# Sarcoidosis

Organism: Homo sapiens
Source: Enrichr library Rare Diseases GeneRIF Gene Lists
Set type: genes associated with a disease
Resource: https://www.ncbi.nlm.nih.gov/gene/about-generif

Genes (222):
ACE, ACE2, ADAM9, ADAMDEC1, ADIPOQ, AGER, AGTR1, ANGPT1, ANGPT2, ANXA11, BAX, BDNF, BIRC2, BMPR2, BTNL2, C10orf67, C3, C5, C9orf72, CAMP, CASR, CCDC88B, CCL16, CCL18, CCL19,
CCL2, CCL21, CCL4, CCL5, CCL8, CCR2, CCR5, CCR6, CCR7, CD14, CD163, CD200R1, CD24, CD274, CD40, CD40LG, CDH1, CDKN1A, CFH, CFTR, CHI3L1, CHIT1, CIITA, CKB, CMA1,
COL1A1, COL3A1, CR1, CRP, CSF1R, CSF2, CTLA4, CTSK, CXCL10, CXCL5, CXCR3, CXCR6, CYBA, CYBB, CYP27B1, DCSTAMP, DLL4, DUOX1, DUOX2, EDN1, ESD, F2R, FAS, FCGR2A, FCGR2C,
FCGR3A, FCGR3B, FGF23, FLG, FLT1, FN1, FOXP3, FPR2, GREM1, GSTM1, GSTP1, GSTT1, HAVCR1, HAVCR2, HIF1A, HLA-A, HLA-B, HLA-C, HLA-DPB1, HLA-DQA1, HLA-DQB1, HLA-DRB1, HLA-DRB3, HLA-DRB5, HLA-G,
HMOX1, HPGDS, HSPA1A, HSPA1L, ICAM1, ICOS, IDO1, IFNA1, IFNA10, IFNA17, IFNG, IL10, IL12A, IL12RB2, IL13, IL17A, IL17RC, IL18, IL18R1, IL1A, IL1B, IL1R1, IL1RN, IL2, IL22,
IL23R, IL25, IL27, IL2RA, IL33, IL4, IL4I1, IL4R, IL6, IL7R, ING4, IRF5, ITGAE, JUP, KDR, LGALS3, LTA, MCAM, MEFV, MIF, MIR33A, MIR34A, MMP1, MMP7, MMP9,
MRC1, MSMB, MUC1, MUC5B, MYD88, NCAM1, NCF1, NCF2, NCF4, NCOA3, NOD1, NOD2, NOS2, NOS3, NPPB, NPSR1, NTF3, OPN1LW, OSM, PDCD1, PDCD1LG2, PLA2R1, PON1, PPARG, PPARGC1A,
PTGS2, PTH, RAB23, RIPK2, RUNX1, S100A8, S100A9, SAA1, SCGB1A1, SELE, SERPINA1, SFTPA1, SFTPD, SHOX2, SLC11A1, SMAD2, SMAD3, SMAD7, SOCS3, SPP1, STAT1, TF, TFF3, TGFB1, TGFB2,
TGFB3, TLR1, TLR10, TLR2, TLR3, TLR4, TLR6, TLR7, TLR9, TNC, TNF, TNFRSF13B, TNFRSF1B, TNFSF11, TNFSF13B, TRAF4, TYK2, VCAM1, VDR, VEGFA, VWF, XAF1
